Relations of Homo sapiens ZNF215 in curated interaction databases, through Pathway Commons

ZNF215 interacts with HECTD1 (BioGRID) [PMID 33961781]; HERC4 (BioGRID) [PMID 33961781]; HSP90AA1 (BioGRID) [PMID 22939624]; HSP90AB1 (IntAct) [PMID 22939624]; HSPA8 (BioGRID) [PMID 33961781]; LRRC40 (BioGRID) [PMID 33961781]; MAX (BIND) [PMID 12808131]; SCAND1 (BioGRID) [PMID 33961781]; SHMT2 (BioGRID) [PMID 22658674]; TRAPPC1 (BioGRID) [PMID 33961781]; TSEN15 (BioGRID) [PMID 33961781]; UBB (BioGRID) [PMID 33961781]; VIRMA (BioGRID) [PMID 29507755]; VTA1 (BioGRID) [PMID 33961781]; ZKSCAN8 (BioGRID) [PMID 33961781]; ZNF24 (BioGRID) [PMID 33961781]; ZNF446 (BioGRID) [PMID 33961781]; ZNF483 (IntAct/BioGRID) [PMID 28514442, 33961781]; ZSCAN1 (BioGRID) [PMID 33961781]; ZSCAN18 (BioGRID) [PMID 33961781]; ZSCAN20 (IntAct/BioGRID) [PMID 26186194, 28514442, 33961781].